PD230317
Homo sapiens, Probes & Drugs

Targets (7):
- CYP2C19 (cytochrome P450 family 2 subfamily C member 19): biochemical pActivity 5.85
- FTL (ferritin light chain): biochemical pActivity 4.65
- ALDH1A1 (aldehyde dehydrogenase 1 family member A1): biochemical pActivity 4.82
- HPGD (15-hydroxyprostaglandin dehydrogenase): biochemical pActivity 5.9
- HTT (huntingtin): biochemical pActivity 5.2
- CYP3A4 (cytochrome P450 family 3 subfamily A member 4): biochemical pActivity 5.2
- CYP2C9 (cytochrome P450 family 2 subfamily C member 9): biochemical pActivity 5.25
